# detection of stimulus

Organism: Danio rerio
Source: Gene Ontology annotations
Aspect: biological process
Evidence codes: IBA biological aspect of ancestor

The series of events in which a stimulus is received by a cell or organism and converted into a molecular signal.

Genes annotated directly (1):
- cadm1a (cell adhesion molecule 1a): involved in, IBA

Further genes annotated to more specific terms (181):
bhlhe22, cabp1a, cabp2a, cabp2b, cabp4, cabp5a, cdh16, chrna10a, chrna10b, gnat2, grik2, grk7a, grm6b, kcnmb3, lamc1, lhfpl5a, lhfpl5b, myo6b, myo7aa, opn1lw1, opn1lw2, opn1mw1, opn1mw2, opn1mw3, opn1mw4,
opn1sw2, opn4.1, opn4a, opn7a, opn7b, opn7d, or109-6, or21.49, or30bt1, or30bt3, or30bt5, or30bu1, or30bw1, or30bx1, or30by1, or30by2, or40a1, or41a1, or41a2, or41a3, or42a1, or42a2, or42a4, or42a5, or42a6,
or42a7, or42a8, or42a9, or42b1, or42b2, or42c1, or42d1, or42d2, or42d3, or42e2, or42e3, or55a1, or55a2, or55a3, or55a4, or55c1, or55d1, or60a1, or61a1, or61b1, or61c1, or61c2, or61c3, or62a1, or62a2,
or62a3, or62b1, or62b2, or62b3, or62b4, or62b5, or62c1, or62c2, or62c4, or62c5, or62c6, or63b1, or63b2, or63h1, or64a1, or64b1, or64b3, or64b4, or64c1, or64d1, or64e1, or64f1, or64g1, or64g2, or6at1,
or70a11, or70a13, or70a14, or70a15, or70a16, or70a3, or70a4, or70a5, or70a7, or70a8, or70b1, or71aq1, or71aq2, or71ar1, or71as1, or71as2, or71at1, or80a1, or80a10, or80a11, or80a13, or80a2, or80a3, or80a4, or80a5,
or80a6, or80a7, or80a8, or80a9, or90a1, or90b2, or90d2, or90d3, or90j1, or91a1, or91a3, or92a2, or92a4, or92a7, or95a1, ora3.1, panx1b, pard3ab, pcare1, pcdh15a, pcdh15b, piezo1, piezo2b, pkd1l3, pkd2,
pkd2l1, ppef1, ppef2a, ppef2b, rho, rhol, s100p, si:ch73-167i17.6, si:dkey-92k1.9, sox2, stm, synj1, taar13c, tas2r201.1, tas2r202, tas2r203, tas2r3, tcap, tlr4al, tlr4ba, tlr4bb, tmc1, tmc2a, tmc2b, tmem120aa,
tmem132e, tmtopsb, tomt, ush2a, vmn2r1, zgc:194312

Identifier: GO:0051606
Synonyms: stimulus detection
Parent terms: is a response to stimulus
Child terms with annotated genes: detection of external stimulus (54); detection of abiotic stimulus (54); detection of chemical stimulus (123); detection of biotic stimulus (4); detection of stimulus involved in sensory perception (145)
